LINC01985
Homo sapiens, Enrichr library lncHUB lncRNA Co-Expression

Set type: genes whose expression correlates most with the named gene across public RNA-seq samples
Resource: https://amp.pharm.mssm.edu/lnchub/

Genes (100):
ACACB, ACKR1, ADCY4, ADGRL4, ADH1B, AOC3, AQP7, ARHGEF15, ASCL3, BCL6B, BMX, CALHM1, CALHM3, CAVIN1, CAVIN2, CCDC69, CCL14, CCL15-CCL14, CCM2L, CD300LG, CD302, CD36, CDH5, CLEC14A, CLEC3B,
COL14A1, CPQ, CXCL12, CYYR1, DDR2, DIPK2B, DORIP1, DPT, EBF1, ECM2, ECSCR, EGFL7, EMCN, ENG, ESAM, EXOSC7, FAM110D, GGT5, GIMAP1, GIMAP1-GIMAP5, GIMAP5, GIMAP6, GIMAP7, GIMAP8, GNG11,
GPIHBP1, GPR146, GRK5, GSN, HSPA12B, ICAM2, KANK3, KLF2, KLF9, LDB2, LHFPL6, LRRC70, MARCHF2, MMRN1, MMRN2, MYCT1, PALM2AKAP2, PALMD, PCOLCE2, PDGFRL, PECAM1, PLAC9, PLVAP, PODN, POLR3GL,
RAMP2, RBMS3, RBP7, RECK, RHOXF2, RHOXF2B, ROBO4, RXYLT1, S1PR1, SELP, SEMA3G, SHE, SLIT3, ST6GALNAC6, SVEP1, TEK, TGFBR2, TGFBR3, TIE1, TMEM204, TMEM273, TMEM88, TNS1, TNS2, USHBP1
